# extracellular structure organization

Organism: Homo sapiens
Source: miEAA, miRPathDB GO Biological process mature

microRNAs (18):
hsa-miR-124-3p, hsa-miR-133a-3p, hsa-miR-133b, hsa-miR-138-5p, hsa-miR-140-5p, hsa-miR-143-3p, hsa-miR-145-5p, hsa-miR-146a-5p, hsa-miR-199a-3p, hsa-miR-199a-5p, hsa-miR-203a-5p, hsa-miR-29a-3p, hsa-miR-29b-1-5p, hsa-miR-29b-3p, hsa-miR-29c-3p, hsa-miR-451a, hsa-miR-491-5p, hsa-miR-9-5p
